Organism: Homo sapiens
Source: Harmonizome dataset CTD Gene-Chemical Interactions
Set type: chemical
Association: gene-chemical associations by manual literature curation
Measurement: association by literature curation

Genes (9):
- ADORA2B (adenosine A2b receptor)
- ADORA3 (adenosine A3 receptor)
- CASP1 (caspase 1)
- CCL2 (C-C motif chemokine ligand 2)
- CXCL8 (C-X-C motif chemokine ligand 8)
- IL13 (interleukin 13)
- SFTPB (surfactant protein B)
- SFTPC (surfactant protein C)
- TNF (tumor necrosis factor)

Set: Adenosine-5'-(N-ethylcarboxamide)
A derivative of adenosine in which the 5'-hydroxymethyl group is replaced by an N-ethylcarboxamido group. (Chemical Entities of Biological Interest Ontology, CHEBI_73284)
Link: http://ctdbase.org/detail.go?type=chem&acc=D019830
